Organism: Homo sapiens
Source: Enrichr library ClinVar 2025
Set type: genes associated with a disease
Resource: https://www.ncbi.nlm.nih.gov/clinvar/

Genes (13):
AHNAK CREBBP DPYD ECE1 EDN3 EDNRB GDNF NOTCH2 PLAU PTCH1 RET SERPINF1 TGFB2

Gene set: HIRSCHSPRUNG DISEASE
